MP:0000467 abnormal esophagus morphology
Mus musculus, Enrichr library MGI Mammalian Phenotype 2017

Set type: genes associated with a phenotype

Genes (10):
Col19a1, Fendrr, Fzd4, Irf6, Krt14, Krt6a, Mmp15, Mogs, Shh, Sox2
